Organism: Mus musculus
Source: Gene Ontology annotations
Aspect: biological process
Evidence codes: IEA electronic annotation

Genes annotated directly: involved in, IEA (6):
- Slc2a12 (solute carrier family 2 (facilitated glucose transporter), member 12)
- Slc45a2 (solute carrier family 45, member 2)
- Slc5a10 (solute carrier family 5 (sodium/glucose cotransporter), member 10)
- Slc5a11 (solute carrier family 5 (sodium/glucose cotransporter), member 11)
- Slc5a3 (solute carrier family 5 (inositol transporters), member 3)
- Slc5a9 (solute carrier family 5 (sodium/glucose cotransporter), member 9)

Further genes annotated to more specific terms (38):
- Acacb (acetyl-Coenzyme A carboxylase beta)
- Cd2ap (CD2-associated protein)
- Ctns (cystinosis, nephropathic)
- Dhrs7c (dehydrogenase/reductase 7C)
- Drd1 (dopamine receptor D1)
- Enpp1 (ectonucleotide pyrophosphatase/phosphodiesterase 1)
- Fabp1 (fatty acid binding protein 1, liver)
- Hnf1a (HNF1 homeobox A)
- Ins1 (insulin I)
- Ins2 (insulin II)
- Pdzk1ip1 (PDZK1 interacting protein 1)
- Rab4b (RAB4B, member RAS oncogene family)
- Septin7 (septin 7)
- Sesn2 (sestrin 2)
- Sgcb (sarcoglycan, beta (dystrophin-associated glycoprotein))
- Slc26a5 (solute carrier family 26, member 5)
- Slc27a1 (solute carrier family 27 (fatty acid transporter), member 1)
- Slc27a4 (solute carrier family 27 (fatty acid transporter), member 4)
- Slc2a1 (solute carrier family 2 (facilitated glucose transporter), member 1)
- Slc2a10 (solute carrier family 2 (facilitated glucose transporter), member 10)
- Slc2a2 (solute carrier family 2 (facilitated glucose transporter), member 2)
- Slc2a3 (solute carrier family 2 (facilitated glucose transporter), member 3)
- Slc2a4 (solute carrier family 2 (facilitated glucose transporter), member 4)
- Slc2a5 (solute carrier family 2 (facilitated glucose transporter), member 5)
- Slc2a7 (solute carrier family 2 (facilitated glucose transporter), member 7)
- Slc2a8 (solute carrier family 2, (facilitated glucose transporter), member 8)
- Slc2a9 (solute carrier family 2 (facilitated glucose transporter), member 9)
- Slc45a1 (solute carrier family 45, member 1)
- Slc5a1 (solute carrier family 5 (sodium/glucose cotransporter), member 1)
- Slc5a2 (solute carrier family 5 (sodium/glucose cotransporter), member 2)
- Slc5a4a (solute carrier family 5, member 4a)
- Slc5a4b (solute carrier family 5 (neutral amino acid transporters, system A), member 4b)
- Slc60a2c (solute carrier family 60 member 2C)
- Sort1 (sortilin 1)
- Trarg1 (trafficking regulator of GLUT4 (SLC2A4) 1)
- Tsc1 (TSC complex subunit 1)
- Tsc2 (TSC complex subunit 2)
- Zdhhc7 (zinc finger, DHHC domain containing 7)

GO term: hexose transmembrane transport
The process in which hexose is transported across a membrane. Hexoses are aldoses with a chain of six carbon atoms in the molecule.
Identifier: GO:0008645
Parent terms: is a monosaccharide transmembrane transport
Child terms with annotated genes: fructose transmembrane transport (7); fucose transmembrane transport (1); galactose transmembrane transport (5); mannose transmembrane transport (1); hexose import across plasma membrane (31); D-glucose transmembrane transport (38)
